Gene set: PMC5598006-12864 2017 4117 MOESM2 ESM.xlsx-Suppl Table 13-Suppl Table S13 CLL Risk-Related DM And DE Hub Genes DMPK
Species: Homo sapiens
Database: Enrichr library Rummagene kinases
Study: PMC5598006
Set type: gene sets mined from supplementary tables of open-access papers
Resource: https://rummagene.com/

Genes (100):
- ACVRL1 (activin A receptor like type 1)
- ADCYAP1 (adenylate cyclase activating polypeptide 1)
- AGO1 (argonaute RISC component 1)
- ALDH1A2 (aldehyde dehydrogenase 1 family member A2)
- ATXN1 (ataxin 1)
- BARHL2 (BarH like homeobox 2)
- BMPR1B (bone morphogenetic protein receptor type 1B)
- CARD11 (caspase recruitment domain family member 11)
- CBX6 (chromobox 6)
- CD79A (CD79a molecule)
- CD79B (CD79b molecule)
- CDH1 (cadherin 1)
- CILK1 (ciliogenesis associated kinase 1)
- CLIP2 (CAP-Gly domain containing linker protein 2)
- CTBP1 (C-terminal binding protein 1)
- CTNNB1 (catenin beta 1)
- CUX2 (cut like homeobox 2)
- CYFIP1 (cytoplasmic FMR1 interacting protein 1)
- DNASE1L3 (deoxyribonuclease 1L3)
- EFNA1 (ephrin A1)
- ELMO1 (engulfment and cell motility 1)
- EN2 (engrailed homeobox 2)
- EVC2 (EvC ciliary complex subunit 2)
- EVX1 (even-skipped homeobox 1)
- EVX2 (even-skipped homeobox 2)
- FGF23 (fibroblast growth factor 23)
- FLNB (filamin B)
- FOXB1 (forkhead box B1)
- FOXP1 (forkhead box P1)
- GATA3 (GATA binding protein 3)
- GBX2 (gastrulation brain homeobox 2)
- GDNF (glial cell derived neurotrophic factor)
- GNB3 (G protein subunit beta 3)
- GNG13 (G protein subunit gamma 13)
- GSC (goosecoid homeobox)
- HDAC1 (histone deacetylase 1)
- HMGA2 (high mobility group AT-hook 2)
- HOXA10 (homeobox A10)
- HOXA11 (homeobox A11)
- HOXA13 (homeobox A13)
- HOXA7 (homeobox A7)
- HOXC11 (homeobox C11)
- HOXD8 (homeobox D8)
- INPP4B (inositol polyphosphate-4-phosphatase type II B)
- INSR (insulin receptor)
- ITPR2 (inositol 1,4,5-trisphosphate receptor type 2)
- KAT2A (lysine acetyltransferase 2A)
- KDM2B (lysine demethylase 2B)
- LARGE1 (LARGE xylosyl- and glucuronyltransferase 1)
- LETM1 (leucine zipper and EF-hand containing transmembrane protein 1)
- LRP5 (LDL receptor related protein 5)
- MAPK8IP3 (mitogen-activated protein kinase 8 interacting protein 3)
- MOV10 (Mov10 RNA helicase)
- MSGN1 (mesogenin 1)
- MVK (mevalonate kinase)
- MYH6 (myosin heavy chain 6)
- NCKAP1 (NCK associated protein 1)
- NEFL (neurofilament light chain)
- NFATC1 (nuclear factor of activated T cells 1)
- NKX2-1 (NK2 homeobox 1)
- NKX6-1 (NK6 homeobox 1)
- NOS2 (nitric oxide synthase 2)
- NR2F2 (nuclear receptor subfamily 2 group F member 2)
- NRTN (neurturin)
- PAX3 (paired box 3)
- PAX5 (paired box 5)
- PAX6 (paired box 6)
- PAX7 (paired box 7)
- PITX2 (paired like homeodomain 2)
- PLG (plasminogen)
- POLD3 (DNA polymerase delta 3, accessory subunit)
- POLE2 (DNA polymerase epsilon 2, accessory subunit)
- PTGS2 (prostaglandin-endoperoxide synthase 2)
- PTK2B (protein tyrosine kinase 2 beta)
- PTPRK (protein tyrosine phosphatase receptor type K)
- RAPGEF1 (Rap guanine nucleotide exchange factor 1)
- RECQL4 (RecQ like helicase 4)
- RERE (arginine-glutamic acid dipeptide repeats)
- RPS6KA2 (ribosomal protein S6 kinase A2)
- SALL1 (spalt like transcription factor 1)
- SCARF2 (scavenger receptor class F member 2)
- SETBP1 (SET binding protein 1)
- SKI (SKI proto-oncogene)
- SP8 (Sp8 transcription factor)
- SRD5A1 (steroid 5 alpha-reductase 1)
- TBC1D24 (TBC1 domain family member 24)
- TBX15 (T-box transcription factor 15)
- TBXT (T-box transcription factor T)
- TCF4 (transcription factor 4)
- TFAP2A (transcription factor AP-2 alpha)
- TNNI2 (troponin I2, fast skeletal type)
- TNNT3 (troponin T3, fast skeletal type)
- TRAF3IP2 (TRAF3 interacting protein 2)
- UTS2 (urotensin 2)
- VAV2 (vav guanine nucleotide exchange factor 2)
- WNT3 (Wnt family member 3)
- WNT7A (Wnt family member 7A)
- WWOX (WW domain containing oxidoreductase)
- ZEB2 (zinc finger E-box binding homeobox 2)
- ZIC2 (Zic family zinc finger 2)
